# primary lung bud formation

Organism: Mus musculus
Source: Gene Ontology annotations
Aspect: biological process
Evidence codes: IMP mutant phenotype

The morphogenetic process in which the foregut region specified to become the lung forms the initial left and right buds.

Genes annotated directly (2):
- Hhex (hematopoietically expressed homeobox): acts upstream of or within, IMP PMID:16364283
- Rdh10 (retinol dehydrogenase 10 (all-trans)): acts upstream of or within, IMP PMID:17473173

Identifier: GO:0060431
Synonyms: lung formation
Parent terms: is a morphogenesis of embryonic epithelium; is a animal organ formation; is a epithelial tube branching involved in lung morphogenesis; is a morphogenesis of an epithelial bud
